# esophageal cancer

Organism: Homo sapiens
Source: Harmonizome dataset GAD Gene-Disease Associations
Set type: disease
Association: gene-disease associations curated from genetic association studies
Measurement: genetic association by data aggregation from genome-wide association and other genetic association studies

A gastrointestinal system cancer that is located_in the esophagus. (Human Disease Ontology, DOID_5041)

Genes (112):
- CYP2E1 (cytochrome P450 family 2 subfamily E member 1)
- PIWIL1 (piwi like RNA-mediated gene silencing 1)
- AR (androgen receptor)
- AGO2 (argonaute RISC catalytic component 2)
- PIK3CA (phosphatidylinositol-4,5-bisphosphate 3-kinase catalytic subunit alpha)
- TYMS (thymidylate synthetase)
- ADH1B (alcohol dehydrogenase 1B (class I), beta polypeptide)
- ERCC6 (ERCC excision repair 6, chromatin remodeling factor)
- SLC11A1 (solute carrier family 11 member 1)
- TP53 (tumor protein p53)
- XRCC1 (X-ray repair cross complementing 1)
- MIR373 (microRNA 373)
- PARP1 (poly(ADP-ribose) polymerase 1)
- GSTM1 (glutathione S-transferase mu 1)
- TARBP2 (TARBP2 subunit of RISC loading complex)
- TP73 (tumor protein p73)
- PTGS2 (prostaglandin-endoperoxide synthase 2)
- AURKA (aurora kinase A)
- IFNG (interferon gamma)
- DICER1 (dicer 1, ribonuclease III)
- MTHFR (methylenetetrahydrofolate reductase)
- CNR1 (cannabinoid receptor 1)
- DGCR8 (DGCR8 microprocessor complex subunit)
- CCNH (cyclin H)
- CRP (C-reactive protein)
- IRF3 (interferon regulatory factor 3)
- CCND1 (cyclin D1)
- INSIG2 (insulin induced gene 2)
- FASLG (Fas ligand)
- AKT2 (AKT serine/threonine kinase 2)
- MDM2 (MDM2 proto-oncogene)
- GHRL (ghrelin and obestatin prepropeptide)
- SULT1A1 (sulfotransferase family 1A member 1)
- MIR30A (microRNA 30a)
- MIR124-1 (microRNA 124-1)
- MIR492 (microRNA 492)
- PTEN (phosphatase and tensin homolog)
- XPC (XPC complex subunit, DNA damage recognition and repair factor)
- PPARG (peroxisome proliferator activated receptor gamma)
- RB1 (RB transcriptional corepressor 1)
- RAD23B (RAD23 nucleotide excision repair protein B)
- ERCC5 (ERCC excision repair 5, endonuclease)
- MTOR (mechanistic target of rapamycin kinase)
- HIF1A (hypoxia inducible factor 1 subunit alpha)
- ERCC1 (ERCC excision repair 1, endonuclease non-catalytic subunit)
- XPO5 (exportin 5)
- RAN (RAN, member RAS oncogene family)
- MIR196A2 (microRNA 196a-2)
- NQO1 (NAD(P)H quinone dehydrogenase 1)
- ALDH2 (aldehyde dehydrogenase 2 family member)
- IL6R (interleukin 6 receptor)
- BRCA2 (BRCA2 DNA repair associated)
- TGFB1 (transforming growth factor beta 1)
- IL1RN (interleukin 1 receptor antagonist)
- EGFR (epidermal growth factor receptor)
- CYP1A1 (cytochrome P450 family 1 subfamily A member 1)
- MYCL (MYCL proto-oncogene, bHLH transcription factor)
- CDKN1A (cyclin dependent kinase inhibitor 1A)
- ERCC2 (ERCC excision repair 2, TFIIH core complex helicase subunit)
- VEGFA (vascular endothelial growth factor A)
- IL4 (interleukin 4)
- ADIPOQ (adiponectin, C1Q and collagen domain containing)
- MIR604 (microRNA 604)
- MIR100 (microRNA 100)
- EPHX1 (epoxide hydrolase 1)
- MIR26A1 (microRNA 26a-1)
- OGG1 (8-oxoguanine DNA glycosylase)
- MIR608 (microRNA 608)
- TNF (tumor necrosis factor)
- GNAS (GNAS complex locus)
- GSTT1 (glutathione S-transferase theta 1)
- FAS (Fas cell surface death receptor)
- IL6 (interleukin 6)
- MIR30C1 (microRNA 30c-1)
- DROSHA (drosha ribonuclease III)
- XPA (XPA, DNA damage recognition and repair factor)
- AGO1 (argonaute RISC component 1)
- SPINK7 (serine peptidase inhibitor Kazal type 7)
- PAK1 (p21 (RAC1) activated kinase 1)
- POMC (proopiomelanocortin)
- IL10 (interleukin 10)
- ADH1C (alcohol dehydrogenase 1C (class I), gamma polypeptide)
- XRCC3 (X-ray repair cross complementing 3)
- CYP2A6 (cytochrome P450 family 2 subfamily A member 6)
- MIR146A (microRNA 146a)
- MT-ND2 (mitochondrially encoded NADH dehydrogenase 2)
- MMP2 (matrix metallopeptidase 2)
- ADH6 (alcohol dehydrogenase 6 (class V))
- IL12B (interleukin 12B)
- BRAP (BRCA1 associated protein)
- GSTP1 (glutathione S-transferase pi 1)
- MPO (myeloperoxidase)
- RXRG (retinoid X receptor gamma)
- GEMIN4 (gem nuclear organelle associated protein 4)
- IL1B (interleukin 1 beta)
- CYP3A5 (cytochrome P450 family 3 subfamily A member 5)
- LEP (leptin)
- KRAS (KRas proto-oncogene, GTPase)
- NAT2 (N-acetyltransferase 2)
- MIR423 (microRNA 423)
- MTR (5-methyltetrahydrofolate-homocysteine methyltransferase)
- LIG3 (DNA ligase 3)
- IL2 (interleukin 2)
- TMPRSS11A (transmembrane serine protease 11A)
- TAP2 (transporter 2, ATP binding cassette subfamily B member)
- PPARA (peroxisome proliferator activated receptor alpha)
- MBD4 (methyl-CpG binding domain 4, DNA glycosylase)
- MGMT (O-6-methylguanine-DNA methyltransferase)
- DDX20 (DEAD-box helicase 20)
- AKT1 (AKT serine/threonine kinase 1)
- MIR631 (microRNA 631)
- MIR219A1 (microRNA 219a-1)
